Organism: Mus musculus
Source: Alliance of Genome Resources disease annotations
Evidence codes: IEA electronic annotation; TAS traceable author statement

Associated genes (1):
- Rpgr (retinitis pigmentosa GTPase regulator): implicated, TAS (Rpgr<tm1Tili>) PMID:10725384; TAS PMID:14691151 | implicated via orthology, IEA based on RPGR (Hsa)

Disease: X-linked cone-rod dystrophy 1
A cone-rod dystrophy that has material basis in mutation in an alternative terminal exon 15 of the RPGR gene on chromosome Xp11.
Identifier: DOID:0111008
Synonyms: COD1; CORDX1; X-linked cone dystrophy 1; X-linked cone-rod dystrophy, type 1
Parent terms: is a cone-rod dystrophy; is a X-linked monogenic disease; is a retinitis pigmentosa
